Organism: Mus musculus
Source: miEAA, GO Annotations indirect mature

microRNAs (62):
mmu-miR-1906, mmu-miR-466n-3p, mmu-miR-297b-3p, mmu-miR-24-3p, mmu-miR-188-3p, mmu-miR-27a-3p, mmu-miR-195a-5p, mmu-miR-5098, mmu-miR-344e-3p, mmu-miR-466c-3p, mmu-miR-3082-5p, mmu-miR-3057-3p, mmu-miR-669m-3p, mmu-miR-15b-5p, mmu-miR-290a-5p, mmu-miR-152-3p, mmu-miR-214-3p, mmu-miR-10a-5p, mmu-miR-804, mmu-miR-142a-5p, mmu-miR-340-5p, mmu-miR-1907, mmu-miR-1195, mmu-let-7b-5p, mmu-miR-410-3p,
mmu-miR-467g, mmu-miR-1190, mmu-miR-329-3p, mmu-miR-322-5p, mmu-miR-362-3p, mmu-miR-467f, mmu-miR-1968-5p, mmu-miR-497a-5p, mmu-miR-466l-3p, mmu-miR-466d-3p, mmu-miR-466a-3p, mmu-miR-669f-3p, mmu-miR-339-5p, mmu-miR-761, mmu-miR-10b-5p, mmu-miR-33-5p, mmu-miR-19b-3p, mmu-miR-344d-3p, mmu-miR-1981-5p, mmu-miR-16-5p, mmu-miR-677-5p, mmu-miR-466p-3p, mmu-miR-15a-5p, mmu-miR-292a-5p, mmu-miR-665-3p,
mmu-miR-148a-3p, mmu-miR-27b-3p, mmu-miR-3089-5p, mmu-miR-706, mmu-miR-1960, mmu-miR-1894-5p, mmu-miR-146a-5p, mmu-miR-466b-3p, mmu-miR-1971, mmu-miR-466e-3p, mmu-miR-148b-3p, mmu-miR-883a-5p

microRNA set: negative regulation of lipid storage (GO:0010888)
